5(S)-hydroxyperoxy-6E,8Z,11Z,14Z-icosatetraenoic acid binding
Homo sapiens, Gene Ontology annotations

Binding to 5(S)-hydroxyperoxy-6E,8Z,11Z,14Z-icosatetraenoic acid, a straight-chain fatty acid with twenty carbon atoms and four double bonds.

Identifier: GO:0050648
Synonyms: 5(S)-hydroxyperoxy-6E,8Z,11Z,14Z-eicosatetraenoic acid binding
Parent terms: is a long-chain fatty acid binding; is a icosanoid binding; is a fatty acid derivative binding
Aspect: molecular function
Evidence codes: IDA direct assay

Genes annotated directly (1):
- OXER1 (oxoeicosanoid receptor 1): enables, IDA PMID:12065583
